Organism: Homo sapiens
Source: Comparative Toxicogenomics Database

Marker or mechanism genes (17):
- CDKN2A (cyclin dependent kinase inhibitor 2A): PMID 9488045
- CD274 (CD274 molecule): PMID 28736328
- MTHFR (methylenetetrahydrofolate reductase): PMID 16799656
- NRAS (NRAS proto-oncogene, GTPase): PMID 9205081
- TWF1 (twinfilin actin binding protein 1): PMID 19783987
- PTEN (phosphatase and tensin homolog): PMID 22287727
- BCL11B (BCL11 transcription factor B): PMID 17941976
- PON1 (paraoxonase 1): PMID 22800774
- CDKN2B (cyclin dependent kinase inhibitor 2B): PMID 9488045
- KRAS (KRas proto-oncogene, GTPase): PMID 9205081
- RAC2 (Rac family small GTPase 2): PMID 19783987
- MLH1 (mutL homolog 1): PMID 15700306
- EPHX1 (epoxide hydrolase 1): PMID 11406608
- IKZF1 (IKAROS family zinc finger 1): PMID 11980663
- TP53 (tumor protein p53): PMID 19258306
- NOTCH1 (notch receptor 1): PMID 18798262
- MTR (5-methyltetrahydrofolate-homocysteine methyltransferase): PMID 16799656

Therapeutic target genes (3):
- MIR143 (microRNA 143): PMID 28736328
- OGG1 (8-oxoguanine DNA glycosylase): PMID 17441966
- PTGER4 (prostaglandin E receptor 4): PMID 19075289

Disease: Lymphoma
Identifier: MESH:D008223
